GO term: NAD binding
Species: Macaca mulatta
Database: Gene Ontology annotations
Description: Binding to nicotinamide adenine dinucleotide, a coenzyme involved in many redox and biosynthetic reactions; binding may be to either the oxidized form, NAD+, or the reduced form, NADH.
Identifier: GO:0051287
Synonyms: nicotinamide adenine dinucleotide binding
Parent terms: is a adenyl nucleotide binding
Child terms with annotated genes: NAD+ binding (18); NADH binding (4)
Aspect: molecular function
Evidence codes: IBA biological aspect of ancestor; IEA electronic annotation; ISS sequence or structural similarity

Genes annotated directly (2):
- HPGD (15-hydroxyprostaglandin dehydrogenase): enables, IEA; ISS
- NUDT6 (nudix hydrolase 6): enables, IBA

Genes annotated directly: enables, IEA (33):
ADH4, AOX1, AOX2, AOX4, BDH2, CTBP1, CTBP2, GAPDH, GAPDHS, GLYR1, GPD1, GPD1L, GRHPR, HIBADH, HTATIP2, IDH1, IDH2, IDH3A, IDH3B, IDH3G, LOC721639, ME1, ME2, ME3, NDUFS2,
NDUFV1, PARP1, PHGDH, PRMT3, SIRT2, SIRT4, SORD, UGDH

Further genes annotated to more specific terms (19):
UXS1, PARP14, GLUD1, HADHA, PARP15, EHHADH, AIFM1, SIRT3, CRYL1, ALDH1A1, SIRT7, SIRT1, SIRT5, ALDH1A3, QDPR, HADH, HSD17B8, SIRT6, RNLS
